P7.ppa(WBbt:0007265)
Caenorhabditis elegans, WormEnrichr library Anatomic Associations WormBase 2018

Set type: genes associated with an anatomical structure

Genes (29):
- alx-1 (Apoptosis-linked gene 2-interacting protein X 1)
- cdf-1 (Cation diffusion facilitator family protein 1;Zinc transporter 1)
- ceh-20 (Homeobox protein ceh-20)
- cki-2 (Cyclin-dependent kinase inhibitor domain-containing protein)
- cwn-2 (Protein Wnt-2)
- dab-1 (PID domain-containing protein)
- daf-12 (Nuclear hormone receptor HR3;Nuclear hormone receptor family member daf-12)
- ddb-1 (DNA damage-binding protein 1)
- dep-1 (Receptor-type tyrosine-protein phosphatase dep-1)
- dre-1 (F-box domain-containing protein;F-box protein dre-1)
- ect-2 (Protein ECT2)
- egl-17 (uncharacterized protein)
- egl-18 (Putative transcription factor egl-18)
- eor-1 (C2H2-type domain-containing protein;Zinc finger protein)
- eor-2 (EOR-2)
- eps-8 (SAM domain-containing protein;SH3 domain-containing protein)
- let-765 (Protein strawberry notch homolog)
- lin-17 (Frizzled-4)
- lin-25 (Protein lin-25)
- lin-36 (Protein lin-36)
- lst-5 (C2H2-type domain-containing protein)
- mab-5 (Homeobox protein mab-5)
- mir-84 (ncRNA)
- mom-2 (Protein mom-2)
- plx-1 (Sema domain-containing protein)
- sel-2 (Putative neurobeachin homolog)
- smp-1 (Sema domain-containing protein;Semaphorin-1A)
- sur-2 (Mediator of RNA polymerase II transcription subunit 23)
- vang-1 (Vang-like protein)
